Organism: Homo sapiens
Source: GTRD 20.06 (part 2 of 4)
Method: at least one ChIP-seq meta-cluster of the factor in the promoter, -1000 to +100 bp from the transcription start site

Bound genes, continued:
EIF4G3, EIF4H, EIF5A, EIF5B, EIF6, EIPR1, ELAC2, ELANE, ELAPOR1, ELAVL1, ELF1, ELF2, ELF3, ELF4, ELFN1, ELK2AP, ELK3, ELK4, ELMOD2, ELMOD3, ELN, ELOA, ELOB, ELOF1, ELOVL2,
ELOVL2-AS1, ELOVL3, ELP2, ELP5, EMC1-AS1, EMC2, EMC3, EMC6, EMC8, EME2, EMG1, EMG1-1, EMILIN2, EML1, EML2, EML3, EML4-AS1, EML6, EMP2, EMSY, EMSY-DT, EMX1, EMX2OS, ENAH, ENDOV,
ENKD1, ENKUR, ENO1, ENO1-AS1, ENO3, ENOX2, ENPP1, ENPP3, ENPP5, ENSG00000064489, ENSG00000111671, ENSG00000111780, ENSG00000115239, ENSG00000120709, ENSG00000124224, ENSG00000124593, ENSG00000125695, ENSG00000137843, ENSG00000140650, ENSG00000141979, ENSG00000144785, ENSG00000146521, ENSG00000148362, ENSG00000151327, ENSG00000156273,
ENSG00000158169, ENSG00000159216, ENSG00000163156, ENSG00000166272, ENSG00000166848, ENSG00000167807, ENSG00000168852, ENSG00000170919, ENSG00000173366, ENSG00000176124, ENSG00000176654, ENSG00000176700, ENSG00000177337, ENSG00000178636, ENSG00000178882, ENSG00000180385, ENSG00000181135, ENSG00000184012, ENSG00000184220, ENSG00000185168, ENSG00000186184, ENSG00000186301, ENSG00000188002, ENSG00000188185, ENSG00000188223,
ENSG00000196266, ENSG00000196295, ENSG00000196605, ENSG00000196741, ENSG00000196826, ENSG00000196951, ENSG00000197099, ENSG00000197182, ENSG00000197536, ENSG00000197912, ENSG00000197943, ENSG00000198106, ENSG00000198454, ENSG00000198948, ENSG00000200084, ENSG00000202360, ENSG00000203441, ENSG00000203546, ENSG00000203761, ENSG00000203804, ENSG00000204055, ENSG00000204060, ENSG00000204670, ENSG00000205361, ENSG00000205534,
ENSG00000205622, ENSG00000205794, ENSG00000206145, ENSG00000213204, ENSG00000213234, ENSG00000213331, ENSG00000214145, ENSG00000214289, ENSG00000214646, ENSG00000214796, ENSG00000214900, ENSG00000215023, ENSG00000215154, ENSG00000215440, ENSG00000215447, ENSG00000215464, ENSG00000215482, ENSG00000215838, ENSG00000215878, ENSG00000215881, ENSG00000216378, ENSG00000216560, ENSG00000216753, ENSG00000216906, ENSG00000217612,
ENSG00000218180, ENSG00000219891, ENSG00000220804, ENSG00000223473, ENSG00000223478, ENSG00000223485, ENSG00000223635, ENSG00000223653, ENSG00000223725, ENSG00000223734, ENSG00000223745, ENSG00000223813, ENSG00000223965, ENSG00000224043, ENSG00000224388, ENSG00000224441, ENSG00000224467, ENSG00000224535, ENSG00000224614, ENSG00000224647, ENSG00000224897, ENSG00000224963, ENSG00000224968, ENSG00000225138, ENSG00000225205,
ENSG00000225442, ENSG00000225446, ENSG00000225475, ENSG00000225506, ENSG00000225511, ENSG00000225513, ENSG00000225642, ENSG00000225730, ENSG00000225762, ENSG00000225914, ENSG00000225969, ENSG00000225975, ENSG00000225992, ENSG00000226314, ENSG00000226330, ENSG00000226419, ENSG00000226445, ENSG00000226659, ENSG00000226773, ENSG00000226864, ENSG00000226942, ENSG00000226944, ENSG00000226965, ENSG00000227014, ENSG00000227036,
ENSG00000227110, ENSG00000227175, ENSG00000227203, ENSG00000227398, ENSG00000227540, ENSG00000227543, ENSG00000227589, ENSG00000227671, ENSG00000227702, ENSG00000227706, ENSG00000227775, ENSG00000227799, ENSG00000227803, ENSG00000227959, ENSG00000228043, ENSG00000228144, ENSG00000228201, ENSG00000228242, ENSG00000228265, ENSG00000228275, ENSG00000228288, ENSG00000228293, ENSG00000228322, ENSG00000228323, ENSG00000228420,
ENSG00000228450, ENSG00000228522, ENSG00000228782, ENSG00000228791, ENSG00000228799, ENSG00000228801, ENSG00000228839, ENSG00000228903, ENSG00000228918, ENSG00000229388, ENSG00000229401, ENSG00000229473, ENSG00000229652, ENSG00000229666, ENSG00000229668, ENSG00000229766, ENSG00000229931, ENSG00000229970, ENSG00000230022, ENSG00000230091, ENSG00000230101, ENSG00000230118, ENSG00000230155, ENSG00000230185, ENSG00000230192,
ENSG00000230198, ENSG00000230201, ENSG00000230212, ENSG00000230415, ENSG00000230428, ENSG00000230438, ENSG00000230482, ENSG00000230530, ENSG00000230630, ENSG00000230641, ENSG00000230658, ENSG00000230695, ENSG00000230703, ENSG00000230710, ENSG00000230731, ENSG00000230834, ENSG00000230914, ENSG00000231004, ENSG00000231154, ENSG00000231170, ENSG00000231188, ENSG00000231207, ENSG00000231294, ENSG00000231304, ENSG00000231441,
ENSG00000231468, ENSG00000231728, ENSG00000231770, ENSG00000231793, ENSG00000231840, ENSG00000231933, ENSG00000232104, ENSG00000232117, ENSG00000232200, ENSG00000232212, ENSG00000232238, ENSG00000232298, ENSG00000232487, ENSG00000232496, ENSG00000232504, ENSG00000232528, ENSG00000232807, ENSG00000233021, ENSG00000233124, ENSG00000233246, ENSG00000233529, ENSG00000233747, ENSG00000233797, ENSG00000233806, ENSG00000233825,
ENSG00000233836, ENSG00000233850, ENSG00000233937, ENSG00000234076, ENSG00000234261, ENSG00000234323, ENSG00000234336, ENSG00000234678, ENSG00000234690, ENSG00000234695, ENSG00000234872, ENSG00000235010, ENSG00000235083, ENSG00000235151, ENSG00000235214, ENSG00000235280, ENSG00000235354, ENSG00000235415, ENSG00000235513, ENSG00000235685, ENSG00000235944, ENSG00000236008, ENSG00000236153, ENSG00000236269, ENSG00000236318,
ENSG00000236347, ENSG00000236514, ENSG00000236591, ENSG00000236617, ENSG00000236658, ENSG00000236712, ENSG00000236751, ENSG00000237126, ENSG00000237298, ENSG00000237352, ENSG00000237637, ENSG00000237797, ENSG00000237842, ENSG00000237945, ENSG00000237978, ENSG00000238058, ENSG00000238123, ENSG00000238141, ENSG00000238266, ENSG00000238290, ENSG00000239559, ENSG00000239911, ENSG00000239969, ENSG00000240163, ENSG00000240790,
ENSG00000240875, ENSG00000240935, ENSG00000241228, ENSG00000241690, ENSG00000241990, ENSG00000242073, ENSG00000242136, ENSG00000242337, ENSG00000242849, ENSG00000243014, ENSG00000243022, ENSG00000243024, ENSG00000243440, ENSG00000243501, ENSG00000244036, ENSG00000244239, ENSG00000244286, ENSG00000244300, ENSG00000244513, ENSG00000244541, ENSG00000244560, ENSG00000244619, ENSG00000244879, ENSG00000245281, ENSG00000245750,
ENSG00000245768, ENSG00000245904, ENSG00000245958, ENSG00000246250, ENSG00000246263, ENSG00000246323, ENSG00000246334, ENSG00000246889, ENSG00000246898, ENSG00000247199, ENSG00000247317, ENSG00000247324, ENSG00000247735, ENSG00000248015, ENSG00000248050, ENSG00000248092, ENSG00000248184, ENSG00000248275, ENSG00000248717, ENSG00000248884, ENSG00000248903, ENSG00000248925, ENSG00000249085, ENSG00000249141, ENSG00000249189,
ENSG00000249240, ENSG00000249494, ENSG00000249572, ENSG00000249590, ENSG00000249673, ENSG00000249881, ENSG00000249955, ENSG00000250061, ENSG00000250222, ENSG00000250244, ENSG00000250247, ENSG00000250331, ENSG00000250350, ENSG00000250362, ENSG00000250376, ENSG00000250522, ENSG00000250600, ENSG00000250602, ENSG00000250644, ENSG00000250698, ENSG00000250900, ENSG00000250938, ENSG00000251003, ENSG00000251151, ENSG00000251161,
ENSG00000251298, ENSG00000251301, ENSG00000251309, ENSG00000251537, ENSG00000252192, ENSG00000252211, ENSG00000253125, ENSG00000253258, ENSG00000253320, ENSG00000253362, ENSG00000253549, ENSG00000253582, ENSG00000253618, ENSG00000253666, ENSG00000253695, ENSG00000253702, ENSG00000253760, ENSG00000253772, ENSG00000253823, ENSG00000253852, ENSG00000253912, ENSG00000253917, ENSG00000253959, ENSG00000254140, ENSG00000254182,
ENSG00000254198, ENSG00000254275, ENSG00000254286, ENSG00000254333, ENSG00000254502, ENSG00000254635, ENSG00000254670, ENSG00000254678, ENSG00000254732, ENSG00000254762, ENSG00000254779, ENSG00000254860, ENSG00000254974, ENSG00000255104, ENSG00000255121, ENSG00000255182, ENSG00000255187, ENSG00000255234, ENSG00000255270, ENSG00000255292, ENSG00000255326, ENSG00000255356, ENSG00000255427, ENSG00000255439, ENSG00000255465,
ENSG00000255507, ENSG00000255508, ENSG00000255517, ENSG00000255568, ENSG00000255663, ENSG00000255669, ENSG00000255703, ENSG00000255807, ENSG00000255864, ENSG00000255872, ENSG00000255966, ENSG00000256028, ENSG00000256100, ENSG00000256176, ENSG00000256276, ENSG00000256377, ENSG00000256407, ENSG00000256500, ENSG00000256514, ENSG00000256540, ENSG00000256591, ENSG00000256594, ENSG00000256632, ENSG00000256633, ENSG00000256646,
ENSG00000256717, ENSG00000256825, ENSG00000256861, ENSG00000256927, ENSG00000256950, ENSG00000256966, ENSG00000257052, ENSG00000257125, ENSG00000257135, ENSG00000257146, ENSG00000257155, ENSG00000257225, ENSG00000257252, ENSG00000257341, ENSG00000257379, ENSG00000257433, ENSG00000257477, ENSG00000257488, ENSG00000257512, ENSG00000257680, ENSG00000257808, ENSG00000258017, ENSG00000258101, ENSG00000258175, ENSG00000258186,
ENSG00000258244, ENSG00000258251, ENSG00000258253, ENSG00000258311, ENSG00000258325, ENSG00000258384, ENSG00000258469, ENSG00000258531, ENSG00000258566, ENSG00000258568, ENSG00000258569, ENSG00000258633, ENSG00000258636, ENSG00000258647, ENSG00000258653, ENSG00000258657, ENSG00000258658, ENSG00000258665, ENSG00000258666, ENSG00000258674, ENSG00000258677, ENSG00000258691, ENSG00000258924, ENSG00000258957, ENSG00000258982,
ENSG00000259023, ENSG00000259053, ENSG00000259066, ENSG00000259080, ENSG00000259130, ENSG00000259155, ENSG00000259164, ENSG00000259215, ENSG00000259251, ENSG00000259275, ENSG00000259347, ENSG00000259349, ENSG00000259354, ENSG00000259370, ENSG00000259405, ENSG00000259409, ENSG00000259424, ENSG00000259459, ENSG00000259467, ENSG00000259522, ENSG00000259532, ENSG00000259579, ENSG00000259595, ENSG00000259641, ENSG00000259687,
ENSG00000259692, ENSG00000259784, ENSG00000259799, ENSG00000259821, ENSG00000259827, ENSG00000259838, ENSG00000259867, ENSG00000259910, ENSG00000260000, ENSG00000260018, ENSG00000260031, ENSG00000260081, ENSG00000260093, ENSG00000260101, ENSG00000260156, ENSG00000260213, ENSG00000260219, ENSG00000260239, ENSG00000260249, ENSG00000260285, ENSG00000260352, ENSG00000260404, ENSG00000260430, ENSG00000260443, ENSG00000260455,
ENSG00000260498, ENSG00000260526, ENSG00000260545, ENSG00000260608, ENSG00000260729, ENSG00000260735, ENSG00000260742, ENSG00000260774, ENSG00000260803, ENSG00000260806, ENSG00000260874, ENSG00000260899, ENSG00000260910, ENSG00000260992, ENSG00000261029, ENSG00000261067, ENSG00000261071, ENSG00000261147, ENSG00000261202, ENSG00000261215, ENSG00000261226, ENSG00000261242, ENSG00000261303, ENSG00000261420, ENSG00000261431,
ENSG00000261459, ENSG00000261553, ENSG00000261606, ENSG00000261717, ENSG00000261886, ENSG00000262001, ENSG00000262097, ENSG00000262099, ENSG00000262302, ENSG00000262560, ENSG00000262587, ENSG00000262633, ENSG00000262660, ENSG00000262703, ENSG00000262879, ENSG00000262920, ENSG00000262962, ENSG00000263020, ENSG00000263212, ENSG00000263307, ENSG00000263312, ENSG00000263370, ENSG00000263958, ENSG00000264630, ENSG00000264772,
ENSG00000264860, ENSG00000265257, ENSG00000265758, ENSG00000266190, ENSG00000266527, ENSG00000266910, ENSG00000266955, ENSG00000266969, ENSG00000267002, ENSG00000267120, ENSG00000267121, ENSG00000267140, ENSG00000267179, ENSG00000267228, ENSG00000267261, ENSG00000267280, ENSG00000267322, ENSG00000267332, ENSG00000267334, ENSG00000267340, ENSG00000267385, ENSG00000267395, ENSG00000267416, ENSG00000267475, ENSG00000267477,
ENSG00000267519, ENSG00000267530, ENSG00000267583, ENSG00000267594, ENSG00000267598, ENSG00000267691, ENSG00000267692, ENSG00000267725, ENSG00000267737, ENSG00000267750, ENSG00000267751, ENSG00000267764, ENSG00000267852, ENSG00000268173, ENSG00000268186, ENSG00000268230, ENSG00000268364, ENSG00000268614, ENSG00000268643, ENSG00000268744, ENSG00000268849, ENSG00000268858, ENSG00000268889, ENSG00000269054, ENSG00000269145,
ENSG00000269181, ENSG00000269303, ENSG00000269388, ENSG00000269476, ENSG00000269516, ENSG00000269533, ENSG00000270024, ENSG00000270084, ENSG00000270136, ENSG00000270177, ENSG00000270252, ENSG00000270269, ENSG00000270604, ENSG00000270673, ENSG00000270699, ENSG00000270712, ENSG00000270739, ENSG00000270839, ENSG00000270896, ENSG00000271002, ENSG00000271040, ENSG00000271064, ENSG00000271119, ENSG00000271200, ENSG00000271361,
ENSG00000271380, ENSG00000271741, ENSG00000271849, ENSG00000271855, ENSG00000271857, ENSG00000271874, ENSG00000271888, ENSG00000271959, ENSG00000271991, ENSG00000272057, ENSG00000272081, ENSG00000272086, ENSG00000272135, ENSG00000272146, ENSG00000272162, ENSG00000272172, ENSG00000272180, ENSG00000272192, ENSG00000272205, ENSG00000272273, ENSG00000272277, ENSG00000272476, ENSG00000272524, ENSG00000272562, ENSG00000272617,
ENSG00000272647, ENSG00000272662, ENSG00000272663, ENSG00000272677, ENSG00000272679, ENSG00000272734, ENSG00000272741, ENSG00000272772, ENSG00000272853, ENSG00000272869, ENSG00000272894, ENSG00000272896, ENSG00000272916, ENSG00000273004, ENSG00000273015, ENSG00000273025, ENSG00000273049, ENSG00000273066, ENSG00000273084, ENSG00000273137, ENSG00000273154, ENSG00000273155, ENSG00000273184, ENSG00000273217, ENSG00000273270,
ENSG00000273299, ENSG00000273345, ENSG00000273432, ENSG00000273472, ENSG00000273654, ENSG00000273674, ENSG00000273720, ENSG00000273734, ENSG00000274086, ENSG00000274121, ENSG00000274322, ENSG00000274562, ENSG00000274605, ENSG00000274874, ENSG00000274922, ENSG00000275029, ENSG00000275198, ENSG00000275437, ENSG00000275630, ENSG00000275646, ENSG00000275674, ENSG00000275944, ENSG00000275981, ENSG00000276067, ENSG00000276089,
ENSG00000276116, ENSG00000276576, ENSG00000276586, ENSG00000276670, ENSG00000276991, ENSG00000277013, ENSG00000277142, ENSG00000277269, ENSG00000277427, ENSG00000277460, ENSG00000277542, ENSG00000277602, ENSG00000277922, ENSG00000278013, ENSG00000278020, ENSG00000278144, ENSG00000278217, ENSG00000278234, ENSG00000278513, ENSG00000278754, ENSG00000278922, ENSG00000278952, ENSG00000278991, ENSG00000279021, ENSG00000279025,
ENSG00000279114, ENSG00000279121, ENSG00000279136, ENSG00000279140, ENSG00000279209, ENSG00000279212, ENSG00000279227, ENSG00000279255, ENSG00000279257, ENSG00000279259, ENSG00000279268, ENSG00000279320, ENSG00000279329, ENSG00000279336, ENSG00000279362, ENSG00000279378, ENSG00000279407, ENSG00000279431, ENSG00000279446, ENSG00000279450, ENSG00000279487, ENSG00000279565, ENSG00000279584, ENSG00000279591, ENSG00000279601,
ENSG00000279613, ENSG00000279617, ENSG00000279644, ENSG00000279673, ENSG00000279703, ENSG00000279742, ENSG00000279799, ENSG00000279821, ENSG00000279840, ENSG00000279884, ENSG00000279901, ENSG00000279942, ENSG00000279986, ENSG00000279991, ENSG00000280032, ENSG00000280040, ENSG00000280054, ENSG00000280104, ENSG00000280121, ENSG00000280129, ENSG00000280138, ENSG00000280152, ENSG00000280161, ENSG00000280163, ENSG00000280186,
ENSG00000280187, ENSG00000280194, ENSG00000280211, ENSG00000280220, ENSG00000280277, ENSG00000280311, ENSG00000280326, ENSG00000280367, ENSG00000280671, ENSG00000280734, ENSG00000280893, ENSG00000280987, ENSG00000281039, ENSG00000281311, ENSG00000281501, ENSG00000281641, ENSG00000281676, ENSG00000282278, ENSG00000282527, ENSG00000282682, ENSG00000282836, ENSG00000282907, ENSG00000282996, ENSG00000283189, ENSG00000283208,
ENSG00000283234, ENSG00000283263, ENSG00000283299, ENSG00000283515, ENSG00000283580, ENSG00000283590, ENSG00000283663, ENTPD1-AS1, ENTPD2, ENTPD3-AS1, ENTPD6, ENTPD8, ENTR1, ENTREP2, ENTREP3, EOGT, EOLA1, EOLA2, EOLA2-DT, EP400, EP400P1, EPAS1, EPB41L2, EPB41L4A, EPB41L4A-DT,
EPB41L5, EPC1, EPC1-AS1, EPCAM, EPG5, EPHA1, EPHA3, EPHB2, EPHB3, EPHB6, EPN1, EPN2, EPN3, EPRS1, EPS15L1, EPS8, EPS8L1, EPS8L2, ERBB2, ERBB3, ERBIN, ERCC1, ERCC2, ERCC3, ERCC5,
ERCC6, ERCC6L2, ERCC6L2-AS1, ERF, ERG, ERG28, ERGIC1, ERGIC3, ERI1, ERI2, ERI3, ERLEC1, ERLIN2, ERLN, ERLNC1, ERMARD, ERN1, ERO1A, ERP27, ERP29, ERP44, ERRFI1, ERVH48-1, ERVK3-1, ESCO1,
ESF1, ESPN, ESPNL, ESR1, ESR2, ESRP1, ESRP2, ESRRA, ESRRG, ESS2, ESYT1, ESYT3, ETFB, ETFBKMT, ETFDH, ETHE1, ETNK2, ETNPPL, ETV5, ETV6, EVL, EVPL, EVX2, EXD3, EXOC1,
EXOC2, EXOC3L4, EXOC4, EXOC7, EXOC8, EXOSC1, EXOSC10, EXOSC3, EXOSC4, EXOSC5, EXOSC6, EXOSC9, EXT1, EXTL1, EXTL2, EXTL3, EXTL3-AS1, EYA1, EYA3, EZH2, F12, F13A1, F2, F2RL1, F2RL2,
F2RL3, F7, F8, FA2H, FAABTP, FAAH, FAAP20, FABP3, FABP5, FABP5P3, FABP6, FADD, FADS1, FADS2, FAF2, FAHD1, FAHD2A, FALEC, FAM107B, FAM110A, FAM110C, FAM117B, FAM120A, FAM120AOS, FAM120B,
FAM135B, FAM13A, FAM149B1, FAM151B, FAM151B-DT, FAM162A, FAM167B, FAM168A, FAM168B, FAM171A1, FAM174A, FAM174A-DT, FAM174B, FAM178B, FAM184A, FAM185A, FAM193A, FAM193B, FAM20B, FAM216A, FAM217B, FAM219A, FAM219B, FAM220A, FAM222A-AS1,
FAM222B, FAM227A, FAM227B, FAM228B, FAM229A, FAM241B, FAM24B, FAM25A, FAM32A, FAM3A, FAM3B, FAM3C, FAM3D, FAM41C, FAM43B, FAM50B, FAM53A, FAM76B, FAM81A, FAM86B3P, FAM86C1P, FAM86C2P, FAM86EP, FAM86GP, FAM86HP,
FAM86JP, FAM9B, FAN1, FANCA, FANCD2, FANCI, FANCL, FANK1, FAR2, FARP1, FARP2, FASN, FASTKD3, FASTKD4, FAU, FAUP4, FAXDC2, FBF1, FBH1, FBLIM1, FBLN1, FBRS, FBRSL1, FBXL13, FBXL16,
FBXL17, FBXL19, FBXL19-AS1, FBXL5, FBXL6, FBXL8, FBXL9P, FBXO11, FBXO15, FBXO21, FBXO22, FBXO25, FBXO31, FBXO33, FBXO34, FBXO34-AS1, FBXO36, FBXO38, FBXO4, FBXO41, FBXO42, FBXO43, FBXO45, FBXO46, FBXO5,
FBXO7, FBXW11, FBXW2, FBXW5, FCF1, FCHO2, FCHSD2, FCRLB, FDPS, FDX2, FDXR, FECH, FEM1A, FEN1, FENDRR, FER1L4, FERMT2, FERRY3, FES, FEV, FFAR2, FGD4, FGD5-AS1, FGF1, FGF12,
FGF18, FGF22, FGF5, FGF8, FGF9, FGFBP2, FGFR1OP2, FGFR4, FGFRL1, FGGY, FHDC1, FHIP1B, FHIT, FHL1P1, FHL2, FHL3, FIBCD1, FILIP1L, FIP1L1, FIS1, FIZ1, FJX1, FKBP14, FKBP15, FKBP1A,
FKBP3, FKBP4, FKBP8, FKTN, FKTN-AS1, FLAD1, FLG-AS1, FLII, FLJ30679, FLJ38576, FLNA, FLNB, FLNC-AS1, FLOT1, FLYWCH1, FLYWCH2, FMC1, FMC1-LUC7L2, FMN1, FMNL1, FMO1, FMO9P, FMR1, FMR1-AS1, FN1,
FNBP4, FNDC3A, FNIP1, FNIP2, FNTB, FOCAD-AS1, FOSB, FOSL2, FOSL2-AS1, FOXA1, FOXA3, FOXD1, FOXF1, FOXJ3, FOXK2, FOXL1, FOXM1, FOXN2, FOXN3, FOXO3, FOXO4, FOXP1, FOXP4-AS1, FOXRED1, FOXRED2,
FOXS1, FPGS, FRAS1, FRG1BP, FRG1HP, FRMD3, FRMD3-AS1, FRMD4A, FRMD4B, FRMD5, FRMD6, FRMD8, FRS2, FRS3, FSAF1, FSCN2, FSD1, FSD1L, FSIP1, FST, FSTL3, FSTL4, FTCDNL1, FTO, FTSJ3,
FTX, FUBP1, FUBP3, FUCA2, FUNDC1, FUNDC2, FUOM, FURIN, FUT8, FXR1, FXR2, FXYD3, FXYD4, FXYD6-AS1, FYB1, FYN, FYTTD1, FZD4, FZD4-DT, FZD5, FZD9, FZR1, G2E3, G3BP1, G3BP2,
G6PD, GAA, GABARAP, GABARAPL1, GABBR1, GABPA, GABRA5, GAD2, GADD45A, GADD45GIP1, GAK, GAL, GALE, GALK1, GALK2, GALNT1, GALNT12, GALNT14, GALNT16, GALNT18, GALNT18-AS1, GALNT7-DT, GALNTL6, GALT, GAMT,
GAN, GANC, GAPDH, GAPVD1, GAR1, GAR1-DT, GARIN1B, GARRE1, GARS1, GAS5, GAS6, GAS6-DT, GAS7, GATA2, GATA3, GATA3-AS1, GATA6, GATA6-AS1, GATAD1, GATAD2A, GATB, GATD1, GATD1-DT, GATM, GBA1,
GBA1LP, GBA2, GBP5, GCC1, GCC2, GCGR, GCH1, GCHFR, GCLM, GCN1, GCNT1, GCNT2P1, GCOM1, GCSH, GDAP2, GDE1, GDF15, GDF5, GDF9, GDPD1, GDPD5, GDPGP1, GEMIN2, GEMIN5, GEMIN8,
GET1, GET3, GET4, GFAP, GFER, GFI1B, GFM1, GFOD1, GFOD2, GFPT2, GFUS, GFY, GGA1, GGA3, GGACT, GGCX, GGNBP2, GGPS1, GGT1, GGT6, GHITM, GHRHR, GID4, GID8, GIGYF1,
GIGYF2, GIMAP1, GIMAP1-GIMAP5, GIMAP5, GIMAP8, GIN1, GINS1, GINS2, GIPC1, GIPC2, GIT2, GJD3, GK5, GLA, GLB1L, GLCCI1, GLDN, GLE1, GLI3, GLI4, GLIPR1L2, GLIS3, GLMN, GLMP, GLOD4,
GLOD5, GLP2R, GLRA3, GLRX, GLRX5, GLT8D1, GLT8D2, GLTP, GLUD1, GLYR1, GMCL1, GMDS, GMFB, GMFG, GMIP, GMNN, GNA12, GNA13, GNA14, GNA15, GNAI3, GNAO1, GNAQ, GNAS, GNB1L,
GNB2, GNB4, GNB5, GNG12, GNG12-AS1, GNG13, GNG2, GNG5, GNL1, GNMT, GNPAT, GNPDA1, GNPTG, GNS, GOLGA1, GOLGA3, GOLGA4-AS1, GOLGA5, GOLGA7B, GOLGA7B-DT, GOLIM4, GOLM2, GOLPH3, GOLPH3L, GOLT1A,
GOLT1B, GON4L, GON7, GOPC, GORAB-AS1, GOSR2, GOT1, GOT1-DT, GPAA1, GPANK1, GPATCH11, GPATCH2, GPATCH2L, GPATCH8, GPBP1, GPBP1L1, GPC1, GPC1-AS1, GPD2, GPER1, GPHRA, GPHRB, GPI, GPN3, GPNMB,
GPR107, GPR108, GPR137, GPR146, GPR157, GPR160, GPR19, GPR37, GPR39, GPR4, GPR50-AS1, GPRC5A, GPRC5C, GPRIN2, GPS1, GPSM1, GPSM2, GPSM3, GPT, GPX1, GPX3, GPX4, GRAMD1A, GRAMD2A, GRAMD4,
GRB2, GRB7, GREB1, GREB1L, GRHL1, GRHL2, GRHL3, GRIA1, GRIK1-AS3, GRIK4, GRIN1, GRIP2, GRIPAP1, GRK2, GRK4, GRK6, GRM4, GRPEL1, GRPEL2, GRTP1, GRWD1, GSDMA, GSDMD, GSE1, GSN,
GSN-AS1, GSPT1, GSTCD, GSTO1, GSTP1, GTF2A1, GTF2E1, GTF2F2, GTF2H3, GTF2I, GTF2IP12, GTF2IRD1, GTF2IRD1P1, GTF3A, GTF3C1, GTF3C2, GTF3C2-AS2, GTF3C4, GTPBP3, GTPBP4, GTPBP6, GTPBP8, GTSE1, GTSE1-DT, GUCD1,
GUSB, GUSBP1, GUSBP2, GUSBP5, GVQW3, GXYLT1, GZF1, H1-10, H1-4, H2AC10P, H2AC12, H2AC21, H2AL3, H2AZ2, H2AZ2-DT, H2BC10, H2BC15, H2BC7, H2BC9, H3-3A, H3-3B, H3C7, H3C8, H4C4, H4C5,
H4C8, HABP4, HACL1, HACL2, HAGH, HAGHL, HAGLR, HAPLN2, HAR1B, HARS1, HARS2, HAUS2, HAUS3, HAX1, HBA1, HBP1, HBS1L, HBZP1, HCFC1, HCFC1R1, HCFC2, HCG15, HCG18, HCG20, HCG25,
HCG9, HCLS1, HCN2, HCP5, HDAC10, HDAC4, HDAC4-AS1, HDAC7, HDGF, HDHD2, HDHD5, HDHD5-AS1, HDLBP, HEATR5A, HEATR5A-DT, HEATR5B, HEBP1, HEBP2, HECTD1, HECTD4, HECW1, HEG1, HELB, HELQ, HEMK1,
HEPH, HERC1, HERC4, HERC5, HERPUD2, HERPUD2-AS1, HES1, HES4, HES6, HEXA, HEXA-AS1, HEXB, HEXD, HEXIM1, HEXIM2, HEY2, HEY2-AS1, HGD, HGS, HHAT, HHEX, HIBADH, HIBCH, HID1, HID1-AS1,
HIF1A, HIF1A-AS3, HIGD2A, HIGD2B, HIKESHI, HILPDA, HILPDA-AS1, HINFP, HINT1, HINT3, HIP1, HIP1R, HIPK1, HIPK1-AS1, HIRA, HIRIP3, HK1, HLA-B, HLA-C, HLA-DMA, HLA-DPA1, HLA-DPB1, HLA-DRB6, HLA-F, HLA-J,
HLCS, HMBOX1, HMBS, HMCN1, HMG20A, HMG20B, HMGB1, HMGB1P36, HMGB2, HMGB3, HMGB3P22, HMGCS1, HMGN1, HMGN3, HMGN4, HMOX2, HNF4G, HNRNPA0, HNRNPA1, HNRNPC, HNRNPD, HNRNPF, HNRNPH2, HNRNPK, HNRNPL,
HNRNPM, HNRNPUL1, HOMEZ, HOOK1, HOOK2, HOXA4, HOXA5, HOXA6, HOXC-AS1, HOXC10, HOXC13, HOXC13-AS, HOXC4, HOXC6, HP1BP3, HPCAL1, HPF1, HPN, HPS3, HPS4, HR, HRAS, HRK, HS1BP3, HS3ST3B1,
HS6ST2, HSBP1, HSD17B1-AS1, HSD17B14, HSD17B4, HSD17B6, HSD52, HSDL1, HSDL2, HSF1, HSH2D, HSP90AA1, HSPA13, HSPA14, HSPA1A, HSPA1L, HSPA2, HSPA4, HSPA4L, HSPA8, HSPB1, HSPB6, HSPB8, HSPBAP1, HSPBP1,
HSPG2, HSPH1, HTR7P1, HTT, HUS1, HYAL2, HYDIN, HYKK, HYLS1, HYOU1, HYPK, IARS1, IBA57, IBA57-DT, IBTK, ICA1, ICAM1, ICAM3, ICE1, ICMT-DT, ID1, ID3, IDH1, IDH1-AS1, IDH3B,
IDI1, IDI2-AS1, IDNK, IDUA, IER3, IER3IP1, IER5, IFI16, IFI27, IFITM10, IFNAR1, IFNGR1, IFRD1, IFT122, IFT140, IFT172, IFT20, IFT22, IFT27, IFT38, IFT54, IFT74, IGDCC3, IGF1, IGF1R

Factor: ETV2 (ETS variant transcription factor 2)
